# ribonucleoside binding

Organism: Candidozyma auris
Source: Gene Ontology annotations
Aspect: molecular function
Evidence codes: IEA electronic annotation

Binding to a ribonucleoside, a compound consisting of a purine or pyrimidine nitrogenous base linked to ribose.

Genes annotated directly (3):
- RPB2: enables, IEA
- B9J08_000192: enables, IEA
- B9J08_005110: enables, IEA

Further genes annotated to more specific terms (1):
B9J08_002647

Identifier: GO:0032549
Parent terms: is a nucleoside binding
Child terms with annotated genes: purine ribonucleoside binding (1)
